# clemastine

Organism: Homo sapiens
Source: Harmonizome dataset Guide to Pharmacology Chemical Ligands of Receptors
Set type: ligand (chemical)
Association: receptor-ligand (chemical) associations by expert curation
Measurement: association by literature curation

2-[(2R)-1-Methylpyrrolidin-2-yl]ethanol in which the hydrogen of the hydroxy group is substituted by a 1-(4-chlorophenyl)-1-phenylethyl group (R configuration). An antihistamine with antimuscarinic and moderate sedative properties, it is used as its fumarate salt for the symptomatic relief of allergic conditions such as rhinitis, urticaria, conjunctivitis and in pruritic (severe itching) skin conditions. (Chemical Entities of Biological Interest Ontology, CHEBI_3738)

Genes (1):
- HRH1 (histamine receptor H1)

Link: http://www.guidetopharmacology.org/GRAC/LigandDisplayForward?ligandId=6063
